syngnathia
Mus musculus, Mouse Genome Informatics, Mammalian Phenotype annotations of single-gene genotypes

fusion of the upper and lower jaw; fusion can range from simple mucosal bands (synechiae) to complete bony fusion (synostosis); syngnathia can occur in the midline, or laterally, and it can be uni- or bilateral

Identifier: MP:0030085
Synonyms: fusion of the maxilla and mandible; maxillomandibular fusion
Parent terms: is a abnormal jaw morphology
Child terms with annotated genes: bony syngnathia (1)

Genes whose perturbation gives this phenotype (1):
- Foxi3 (forkhead box I3): Foxi3<tm1.2Akg>/Foxi3<tm1.2Akg> PMID:24650709; Foxi3<em1Ybz>/Foxi3<em1Ybz> PMID:37041148

Further genes annotated to more specific terms (1):
- Gata3 (GATA binding protein 3)
